Abnormality of hair texture
Homo sapiens, Human Phenotype Ontology gene annotations

An abnormality of the texture of the hair.

Identifier: HP:0010719
Parent terms: is a Abnormal hair morphology
Child terms with annotated genes: Coarse hair (61); Curly hair (37); Fine hair (91); Woolly hair (30); Brittle hair (64); Dry hair (24); Uncombable hair (7)

Genes with this phenotype in their diseases (19):
- AHCY (adenosylhomocysteinase): S-adenosylhomocysteine hydrolase deficiency (ORPHA:88618, occasional)
- ATP6V0A2 (ATPase H+ transporting V0 subunit a2): autosomal recessive cutis laxa type 2A (OMIM:219200)
- CHD6 (chromodomain helicase DNA binding protein 6): Hallermann-Streiff syndrome (ORPHA:2108, frequent)
- CLCN7 (Cl-/H+ antiporter 7): Autosomal recessive malignant osteopetrosis (ORPHA:667, very frequent)
- EFNB1 (ephrin B1): Craniofrontonasal dysplasia (ORPHA:1520, frequent)
- JUP (junction plakoglobin): Naxos disease (ORPHA:34217, very frequent)
- KANSL1 (KAT8 regulatory NSL complex subunit 1): Koolen-de Vries syndrome (OMIM:610443, 13/22)
- KRT25 (keratin 25): Woolly hair (ORPHA:170, very frequent)
- KRT71 (keratin 71): Woolly hair (ORPHA:170, very frequent)
- KRT74 (keratin 74): Woolly hair (ORPHA:170, very frequent)
- KRT86 (keratin 86): monilethrix-1 (OMIM:158000)
- LIPH (lipase H): Woolly hair (ORPHA:170, very frequent)
- LPAR6 (lysophosphatidic acid receptor 6): Woolly hair (ORPHA:170, very frequent)
- MPLKIP (M-phase specific PLK1 interacting protein): trichothiodystrophy 4, nonphotosensitive (OMIM:234050)
- OSTM1 (osteoclastogenesis associated transmembrane protein 1): Autosomal recessive malignant osteopetrosis (ORPHA:667, very frequent)
- PHGDH (phosphoglycerate dehydrogenase): 3-phosphoglycerate dehydrogenase deficiency, infantile/juvenile form (ORPHA:79351, occasional)
- SNX10 (sorting nexin 10): Autosomal recessive malignant osteopetrosis (ORPHA:667, very frequent)
- TCIRG1 (T cell immune regulator 1, ATPase H+ transporting V0 subunit a3): Autosomal recessive malignant osteopetrosis (ORPHA:667, very frequent)
- TNFSF11 (TNF superfamily member 11): Autosomal recessive malignant osteopetrosis (ORPHA:667, very frequent)

Further genes annotated to more specific terms (193):
AARS1, ABCD1, ADAM17, AFF4, ALMS1, ALX4, ARID1B, ASL, ATAD3A, ATP6V1A, ATP6V1E1, ATP7A, BCKDK, BCL11A, BCS1L, BRAF, BRF1, C18orf32, CARS1, CBL, CBS, CCDC47, CDH3, CDK13, CDSN,
CERT1, CILK1, COL3A1, CSTB, CTC1, DBR1, DCAF17, DCLRE1C, DEAF1, DPYSL5, DSC2, DSG4, DSP, DYM, EBP, EDA, EDAR, EDARADD, EPS8L3, ERCC2, ERCC3, ERCC6, ERCC8, EZH2, FEM1B,
FLNA, FOCAD, GAN, GATAD2B, GJA1, GJB6, GNB2, GNPTAB, GNS, GTF2E2, GTF2H5, GTPBP1, GTPBP2, GUSB, H4C5, HEATR3, HECTD4, HGSNAT, HNRNPH2, HPD, HR, HRAS, HRURF, IFT122, IFT140,
IFT43, IKBKG, ITGA3, ITPR3, KANK2, KAT6B, KCTD1, KRAS, KREMEN1, KRT17, KRT6B, KRT81, KRT83, KRT85, LZTR1, MAP2K1, MAP2K2, MED12, MPV17, MRAS, MSX1, MTOR, NAA10, NAGLU, NBAS,
NECTIN1, NECTIN4, NFIX, NOTCH2, NOTCH3, NRAS, NSD1, OCRL, OFD1, PADI3, PCNT, PERP, PIGL, PLOD3, PORCN, PPP1CB, PPP1R13L, PPP1R15B, PQBP1, PRR12, PTBP1, PTEN, PTPN11, PUM1, PYCR1,
RAF1, RAG1, RAG2, RASA2, REL, RIPK4, RIT1, RLIM, RMRP, RNF113A, RNU4ATAC, RPL21, RPS23, RPS6KA3, RRAS, RRAS2, SATB2, SCUBE3, SEC23A, SEL1L, SGSH, SHOC2, SIN3A, SIN3B, SKIC2,
SKIC3, SLC25A24, SLC7A7, SMAD4, SMARCA2, SMARCAL1, SON, SOS1, SOS2, SPINK5, SPRED2, SREBF1, ST14, SUMF1, SUOX, SUZ12, SVBP, TARS1, TCHH, TGM3, TINF2, TM2D3, TMCO1, TMEM147, TP63,
TRIM8, TRMT10A, TRNT1, TRPS1, TSHZ3, TTC5, TUFT1, TWIST2, UBR5, USP9X, VPS33A, WBP4, WDR35, WNT10A, XPO1, YWHAZ, ZFX, ZMPSTE24
